POMGNT1 (Homo sapiens): relations recorded in curated interaction databases

POMGNT1 interacts with A4GNT (BioGRID) [PMID 33961781]; ADAM32 (IntAct/BioGRID) [PMID 28514442, 33961781]; AQP3 (BioGRID) [PMID 33961781]; ASIC4 (IntAct/BioGRID) [PMID 28514442, 33961781]; ATP2A3 (BioGRID) [PMID 33961781]; ATP6V0A2 (IntAct/BioGRID) [PMID 28514442, 33961781]; B3GNT7 (BioGRID) [PMID 33961781]; B4GALT3 (BioGRID) [PMID 26186194, 33961781]; B4GAT1 (BioGRID) [PMID 33961781]; BRCA1 (IntAct/BioGRID) [PMID 21988832]; C1orf210 (BioGRID) [PMID 33961781]; CCNF (BioGRID) [PMID 36114006]; CD1A (BioGRID) [PMID 33961781]; CD74 (IntAct/BioGRID) [PMID 32296183]; CELA3A (BioGRID) [PMID 33961781]; CISD2 (IntAct/BioGRID) [PMID 32296183]; CLEC12B (BioGRID) [PMID 33961781]; CLEC2B (BioGRID) [PMID 33961781]; CLEC2D (IntAct/BioGRID) [PMID 28514442, 33961781]; CLEC4E (BioGRID) [PMID 33961781]; CXCL8 (IntAct/BioGRID) [PMID 21988832]; CXorf66 (IntAct/BioGRID) [PMID 32296183]; DNASE1L1 (BioGRID) [PMID 33961781]; ERGIC3 (IntAct/BioGRID) [PMID 32296183]; EVA1C (BioGRID) [PMID 26186194, 33961781].
POMGNT1 interacts with FFAR1 (BioGRID) [PMID 33961781]; GOLPH3 (BioGRID) [PMID 34473204]; GOLPH3L (BioGRID) [PMID 34473204]; GPR182 (BioGRID) [PMID 33961781]; GZMH (BioGRID) [PMID 33961781]; HAUS7 (BioGRID) [PMID 26186194]; HLA-C (BioGRID) [PMID 26186194, 33961781]; HLA-DRA (BioGRID) [PMID 33961781]; HLA-G (BioGRID) [PMID 33961781]; HTR1B (BioGRID) [PMID 33961781]; IL7R (BioGRID) [PMID 33961781]; KCNK1 (BioGRID) [PMID 33961781]; KCNMB3 (BioGRID) [PMID 33961781]; KDSR (BioGRID) [PMID 33961781]; LNX1 (IntAct/BioGRID) [PMID 25416956, 29892012]; LRRC55 (BioGRID) [PMID 33961781]; LY86 (BioGRID) [PMID 33961781]; LYPD4 (BioGRID) [PMID 33961781]; MBD1 (IntAct/BioGRID) [PMID 21653829]; MCOLN3 (IntAct/BioGRID) [PMID 26186194, 28514442, 33961781]; MME (IntAct/BioGRID) [PMID 28514442, 33961781]; NAAA (BioGRID) [PMID 33961781]; NAXD (BioGRID) [PMID 33961781]; NCEH1 (BioGRID) [PMID 33961781]; PCDHGA9 (BioGRID) [PMID 33961781].
POMGNT1 interacts with PEX19 (BioGRID) [PMID 26186194]; PILRB (BioGRID) [PMID 33961781]; POMK (IntAct/BioGRID) [PMID 26186194, 32707033]; PRG2 (BioGRID) [PMID 33961781]; PTPN5 (IntAct/BioGRID) [PMID 28330616]; RAB7A (BioGRID) [PMID 34432599]; RANBP6 (IntAct/BioGRID) [PMID 28514442, 33961781]; RETREG3 (BioGRID) [PMID 26186194, 33961781]; RXYLT1 (IntAct/BioGRID) [PMID 28514442, 32296183, 33961781]; S1PR1 (BioGRID) [PMID 33961781]; SFTPC (BioGRID) [PMID 33961781]; SLC1A1 (BioGRID) [PMID 33961781]; SLC22A9 (BioGRID) [PMID 33961781]; SLC38A1 (IntAct) [PMID 25561175]; SLC39A4 (BioGRID) [PMID 26186194]; SOX6 (IntAct/BioGRID) [PMID 21988832]; STARD3NL (BioGRID) [PMID 33961781]; SYP (BioGRID) [PMID 33961781]; TGOLN2 (BioGRID) [PMID 35696571]; TMEM237 (IntAct/BioGRID) [PMID 32296183]; TMEM95 (BioGRID) [PMID 33961781]; TMPRSS11B (IntAct/BioGRID) [PMID 28514442, 33961781]; TNFSF18 (BioGRID) [PMID 33961781]; TOP3B (BioGRID) [PMID 35748872]; TOR1AIP2 (IntAct/BioGRID) [PMID 28514442, 33961781].
POMGNT1 interacts with TRIM67 (BioGRID) [PMID 36215168]; TTYH1 (BioGRID) [PMID 33961781]; VIPR2 (BioGRID) [PMID 33961781]; VSIG4 (BioGRID) [PMID 33961781]; ZBTB18 (IntAct/BioGRID) [PMID 21988832]; ZDHHC12 (BioGRID) [PMID 33961781].